Organism: Homo sapiens
Source: Gene Ontology annotations
Aspect: molecular function
Evidence codes: IBA biological aspect of ancestor; IEA electronic annotation

Genes annotated directly (2):
- DNAJC14 (DnaJ heat shock protein family (Hsp40) member C14): enables, IBA; IEA
- NHERF1 (NHERF family PDZ scaffold protein 1): enables, IEA

Further genes annotated to more specific terms (13):
- ARRB2 (arrestin beta 2)
- CAV2 (caveolin 2)
- CLIC6 (CLIC family member 6)
- DLG4 (discs large MAGUK scaffold protein 4)
- GNA12 (G protein subunit alpha 12)
- GNA13 (G protein subunit alpha 13)
- GNAI1 (G protein subunit alpha i1)
- GNAS (GNAS complex locus)
- PALM (paralemmin)
- PPP1R9B (protein phosphatase 1 regulatory subunit 9B)
- PTGER1
- SNX5 (sorting nexin 5)
- VPS35 (VPS35 retromer complex component)

GO term: dopamine receptor binding
Binding to a dopamine receptor.
Identifier: GO:0050780
Parent terms: is a G protein-coupled receptor binding
Child terms with annotated genes: D1 dopamine receptor binding (7); D2 dopamine receptor binding (3); D3 dopamine receptor binding (2); D4 dopamine receptor binding (1); D5 dopamine receptor binding (2)
